Organism: Homo sapiens
Source: Probes & Drugs

Targets (6):
- APH1A (aph-1A gamma-secretase subunit): cellular pActivity 7.36
- APH1B (aph-1B gamma-secretase subunit): cellular pActivity 7.36
- NCSTN (nicastrin): cellular pActivity 7.36
- PSEN1 (presenilin 1): cellular pActivity 7.36
- PSEN2 (presenilin 2): cellular pActivity 7.36
- PSENEN (presenilin enhancer, gamma-secretase subunit): cellular pActivity 7.36

Compound: gamma-secretase modulator 1
